Organism: Mus musculus
Source: miEAA, GO Annotations indirect mature

microRNAs (57):
- mmu-miR-339-5p
- mmu-miR-326-3p
- mmu-miR-1971
- mmu-miR-290a-5p
- mmu-miR-345-3p
- mmu-miR-466d-5p
- mmu-miR-292a-5p
- mmu-miR-3470b
- mmu-miR-10b-5p
- mmu-miR-330-5p
- mmu-miR-466k
- mmu-miR-129-5p
- mmu-miR-10a-5p
- mmu-miR-216b-5p
- mmu-miR-301b-3p
- mmu-miR-139-5p
- mmu-miR-150-5p
- mmu-miR-3108-5p
- mmu-miR-466l-5p
- mmu-miR-1264-3p
- mmu-miR-466i-5p
- mmu-miR-5127
- mmu-miR-21a-5p
- mmu-miR-124-3p
- mmu-miR-3093-3p
- mmu-miR-3110-5p
- mmu-miR-3070-3p
- mmu-miR-19b-3p
- mmu-miR-181b-5p
- mmu-miR-7b-5p
- mmu-miR-1903
- mmu-miR-297a-5p
- mmu-miR-5101
- mmu-miR-130b-3p
- mmu-miR-5135
- mmu-miR-190a-5p
- mmu-miR-26a-5p
- mmu-miR-362-5p
- mmu-miR-3069-3p
- mmu-miR-5125
- mmu-miR-30e-5p
- mmu-miR-3095-3p
- mmu-miR-425-5p
- mmu-miR-758-3p
- mmu-miR-29b-2-5p
- mmu-miR-136-5p
- mmu-miR-3082-5p
- mmu-miR-186-5p
- mmu-miR-1981-5p
- mmu-miR-706
- mmu-miR-665-3p
- mmu-miR-3087-3p
- mmu-miR-3070-2-3p
- mmu-miR-340-5p
- mmu-miR-17-5p
- mmu-miR-450b-5p
- mmu-miR-1199-5p

microRNA set: negative regulation of T cell activation (GO:0050868)
